Set: PMC3156782__F2
Species: Homo sapiens
Database: Harmonizome dataset PFOCR Pathway Figure Associations 2023
Description: Wnt/Beta-catenin signaling pathway generated by Ingenuity Pathway Analysis (IPA) (Pathway Figure Optical Character Recognition, )
Study: PMC3156782
Link: https://pfocr.wikipathways.org/figures/PMC3156782__F2.html
Set type: pathway

Genes (7):
NLK, MDM2, TCF4, MYC, AXIN2, CD44, WIF1
